microRNA set: negative regulation of collagen biosynthetic process (GO:0032966)
Species: Homo sapiens
Database: miEAA, GO Annotations mature

microRNAs (4):
- hsa-miR-92a-3p
- hsa-miR-29a-3p
- hsa-miR-29b-3p
- hsa-miR-218-5p
